Organism: Bos taurus
Source: Gene Ontology annotations
Aspect: biological process
Evidence codes: IEA electronic annotation; ISS sequence or structural similarity

Genes annotated directly (3):
- CLU (clusterin): involved in, ISS (has output BAK complex)
- HSF1 (heat shock transcription factor 1): involved in, ISS (has input UniProtKB:P12956; has input UniProtKB:P13010)
- HSPA5 (heat shock protein family A (Hsp70) member 5): involved in, ISS

Genes annotated directly: involved in, IEA (16):
- AIDA (axin interactor, dorsalization associated)
- CTNNBIP1 (catenin beta interacting protein 1)
- EP300 (E1A binding protein p300)
- GSK3B (glycogen synthase kinase 3 beta)
- HDAC6 (histone deacetylase 6)
- IFT54 (intraflagellar transport 54)
- NOP53 (NOP53 ribosome biogenesis factor)
- OPRD1 (opioid receptor delta 1)
- PEX5 (peroxisomal biogenesis factor 5)
- RAF1 (Raf-1 proto-oncogene, serine/threonine kinase)
- SORL1 (sortilin related receptor 1)
- SOST (sclerostin)
- SRC (SRC proto-oncogene, non-receptor tyrosine kinase)
- TFIP11 (tuftelin interacting protein 11)
- TMC8 (transmembrane channel like 8)
- ULK1 (unc-51 like autophagy activating kinase 1)

Further genes annotated to more specific terms (69):
- PARK7 (Parkinsonism associated deglycase)
- LMOD2 (leiomodin 2)
- OGT (O-linked N-acetylglucosamine (GlcNAc) transferase)
- SSH2 (slingshot protein phosphatase 2)
- CDH5 (cadherin 5)
- CSNK1A1 (casein kinase 1 alpha 1)
- TREM2 (triggering receptor expressed on myeloid cells 2)
- HIP1R (huntingtin interacting protein 1 related)
- SCIN (scinderin)
- ADD2 (adducin 2)
- ABHD8 (abhydrolase domain containing 8)
- DACT1 (dishevelled binding antagonist of beta catenin 1)
- TWF1 (twinfilin actin binding protein 1)
- HMGB1 (high mobility group box 1)
- LMOD3 (leiomodin 3)
- TRIM11 (tripartite motif containing 11)
- SPTBN2 (spectrin beta, non-erythrocytic 2)
- A0A3Q1LVG5
- CPTP (ceramide-1-phosphate transfer protein)
- VILL (villin like)
- ZDHHC12 (zinc finger DHHC-type palmitoyltransferase 12)
- TRIM65 (tripartite motif containing 65)
- CAPZA3 (capping actin protein of muscle Z-line subunit alpha 3)
- ADD3 (adducin 3)
- INPP5J (inositol polyphosphate-5-phosphatase J)
- SNCA (synuclein alpha)
- SPTBN1 (spectrin beta, non-erythrocytic 1)
- CLIP3 (CAP-Gly domain containing linker protein 3)
- SPTBN4 (spectrin beta, non-erythrocytic 4)
- TWF2 (twinfilin actin binding protein 2)
- CYRIB (CYFIP related Rac1 interactor B)
- CAPZB (capping actin protein of muscle Z-line subunit beta)
- FBXL2 (F-box and leucine rich repeat protein 2)
- KANK2 (KN motif and ankyrin repeat domains 2)
- ZNFX1 (zinc finger NFX1-type containing 1)
- EML2 (EMAP like 2)
- PRKCD (protein kinase C delta)
- SVIL (supervillin)
- TMOD1 (tropomodulin 1)
- PTGER4 (prostaglandin E receptor 4)
- DKK1 (dickkopf WNT signaling pathway inhibitor 1)
- ABHD17A (abhydrolase domain containing 17A, depalmitoylase)
- RPL13A (ribosomal protein L13a)
- MAPRE1 (microtubule associated protein RP/EB family member 1)
- FAM120A (family with sequence similarity 120 member A)
- TMOD2 (tropomodulin 2)
- TUBB4A (tubulin beta 4A class IVa)
- ARFGEF1 (ADP ribosylation factor guanine nucleotide exchange factor 1)
- CAPG (capping actin protein, gelsolin like)
- TBCD (tubulin folding cofactor D)
- ANKRD27 (ankyrin repeat domain 27)
- VIL1 (villin 1)
- TMSB4 (thymosin beta-4-like)
- SSH1 (slingshot protein phosphatase 1)
- KANK4 (KN motif and ankyrin repeat domains 4)
- EPS8 (EGFR pathway substrate 8, signaling adaptor)
- AVIL (advillin)
- NLRC3 (NLR family CARD domain containing 3)
- SVIP (small VCP interacting protein)
- KANK1 (KN motif and ankyrin repeat domains 1)
- LMOD1 (leiomodin 1)
- SSH3 (slingshot protein phosphatase 3)
- SPTB (spectrin beta, erythrocytic)
- KANK3 (KN motif and ankyrin repeat domains 3)
- GSN (gelsolin)
- TMOD4 (tropomodulin 4)
- CAPZA2 (capping actin protein of muscle Z-line subunit alpha 2)
- CAPZA1 (capping actin protein of muscle Z-line subunit alpha 1)
- TMOD3 (tropomodulin 3)

GO term: negative regulation of protein-containing complex assembly
Any process that stops, prevents, or reduces the frequency, rate or extent of protein complex assembly.
Identifier: GO:0031333
Synonyms: down regulation of protein complex assembly; down-regulation of protein complex assembly; downregulation of protein complex assembly
Parent terms: is a regulation of protein-containing complex assembly; is a negative regulation of cellular component organization
Regulates: negatively regulates protein-containing complex assembly
Child terms with annotated genes: negative regulation of RNA polymerase II transcription preinitiation complex assembly (1); negative regulation of protein polymerization (47); negative regulation of protein oligomerization (1); negative regulation of integrin activation (1); negative regulation of SNARE complex assembly (1); negative regulation of AIM2 inflammasome complex assembly (1); negative regulation of non-canonical inflammasome complex assembly (1); negative regulation of NLRP3 inflammasome complex assembly (11); negative regulation of formation of translation preinitiation complex (1); negative regulation of death-inducing signaling complex assembly (1); negative regulation of VCP-NPL4-UFD1 AAA ATPase complex assembly (2); negative regulation of Wnt-Frizzled-LRP5/6 complex assembly (1); negative regulation of beta-catenin-TCF complex assembly (1)
